Transcription factor: ZFP41 (ZFP41 zinc finger protein)
Species: Homo sapiens
Database: ChEA3 tissue library, retina
Content: genes co-expressed with the factor in samples of this tissue

Co-expressed genes (300):
ZNF142, AHDC1, GLI4, SEC16A, CIZ1, DTX2, PLEKHM2, ANO7, DNAJC11, ASB6, SLC2A6, DTX2P1, C1orf159, MARK2, LRSAM1, SETD1B, DAGLA, ZNF316, AP000769.1, METTL27, RP11-384A12.1, ACOX3, ZNF777, ADCK5, RUSC2,
STK25, SHARPIN, ZC3H3, FOXK1, ATG9A, UBALD1, FNDC10, INTS1, BOK, INO80B, BCL2L2-PABPN1, SACK1H, LARP4B, ZNF865, FREY1, RP11-330C7.3, NUTM2A, KRABD3, D2HGDH, HSF1, RP11-438J1.1, MELTF, DUSP8P5, PIK3CD, CGREF1,
RNF208, VWA5B2, ZNF408, TBC1D9B, SIPA1L3, LRRC14, VARS1, RP11-288H12.3, MIB2, RP1-128O3.5, ZFTRAF1, TCP11L1, PAOX, RPL35P3, TMUB1, PLBD2, CDR2L, CACYBPP3, FBXW5, TGFBRAP1, CORT, NCKIPSD, KIFC2, AC005105.2, FBRSL1,
NF2, ZNF282, CHRNG, AC023271.1, PIGCP1, RP11-201O14.2, OGFOD2, SLC66A1, UBE4B, TESK1, TNRC18, RP11-10L12.2, RP11-84A14.6, AC007279.2, ZNF593, NUTM2G, XBP1P1, ATG2A, RAPGEF1, AHNAK2, USP35, TRAPPC14, ARHGAP39, MICALL1, H2BC20P,
TCF7, MAP7D1, RBM19, LGALS2, OR7E126P, LSM12P1, CPTP, RPS6P8, MGRN1, ENPP7P12, CFAP157, RP3-355L5.3, KRT80, TRRAP, DNAJC30, ZDHHC3, RP11-397P13.6, SNRPCP9, RP13-1056D16.2, HECTD3, ATP8A2P2, RP11-288K12.1, PAQR7, SLC26A1, SH2B2,
PRXL2B, AC004893.10, HSPA8P15, HMGN1P8, AMZ1, TUBA3D, H2AZP4, STK40, SCRIB, RP11-17G11.1, CPSF1, FNDC3B, RPS15AP10, UBR4, PPP1R26P1, CYTH3, TXLNA, BCL9L, WIZ, RP11-691F15.1, PDPK2P, CTB-152G17.5, DBNDD1, MYO1C, PCNX3,
SETD1A, HCFC1R1, AC018442.1, RP11-274B21.3, RNF26, IGHMBP2, PPP1R13L, RP11-494K3.2, RPL23AP34, ANXA3, CAMTA2, MAST3, BIN3, TMEM54, CTD-2568A17.1, MEN1, ENTREP3, RNF123, UPF3AP3, CROCCP4, ANAPC10P1, RELA, BEND3P3, TICAM1, RPS16P5,
NUTM2B, PXDC1, PLEC, RP11-170N16.2, RPS20P15, NFIC, ADCK2, MIIP, SLC2A8, ATXN2L, HNRNPA1P49, LBX2, RPL23AP30, FAM86C1P, RP11-201O14.1, ATP13A3, TFE3, NBEAL2, RP11-47G11.2, SLC29A2, PSMD5, RP11-665C16.1, TCL1A, AP3D1, RP11-603K19.1,
TCOF1, AGRN, PHRF1, EEF1B2P7, POLR1A, PTPN23, CDC42BPB, OFD1P17, BMP8A, SPDYE6, RPS27P16, PABPC1, RP5-1147A1.1, AGAP3, NDUFB10P2, RPL29P14, PHETA1, RP11-564D11.3, NDUFB9P1, ETF1P2, CUX1, PARS2, BRD4, ZNF75BP, TPCN1,
RP11-511H9.3, RNPEPL1, RP11-271C24.3, MTX1, HYAL3, CLDN24, RP4-744I24.4, RP11-295B17.6, TATDN1P1, RP11-305E17.4, SPATC1, IRF5, RP11-275F13.3, CIMIP7, FBXL14, UBE2J2, RP11-317B17.4, RP11-767N6.2, CTB-20D2.1, OR52H2P, NTAN1P2, YBX1P4, AC005042.2, PDHA1P1, PDXK,
RP4-593M8.1, RP11-211A18.2, VSIR, GATAD2A, TMEM217, RP11-767L7.1, PIEZO1, HNRNPA1P68, ACKR5, RPLP1P13, RP11-631M6.3, PRAG1, TRIM11, PROB1, B3GNT4, SPDYE8, RP11-532F6.2, AC003989.3, RABL6, RP11-5P18.1, MMP17, RFLNB, AC003989.4, RP11-767L7.2, PPP1R26,
IMP4, PNPLA6, NPTXR, KIF7, RP11-950K24.2, RP11-117N2.2, HMGB3P9, RP11-293K19.1, MED15, DOCK5, C1QL4, GPATCH3, PSMA2P1, RP11-2J18.1, SELENON, SCX, HSPG2, MROH1, RP4-800M22.2, LUZP1, FNIP1, PLEKHM1, RPS15AP16, RP11-101O6.2, LA16C-60H5.7
